Disease: citrullinemia
Species: Mus musculus
Database: Alliance of Genome Resources disease annotations
Description: An inherited urea cycle disorder that involves the accumulation of ammonia and other toxic substances in the blood.
Identifier: DOID:9273
Synonyms: argininosuccinic acid synthase deficiency disease; argininosuccinic acid synthetase deficiency; Argininosuccinic Acid Synthetase Deficiency, Complete; Argininosuccinic Acid Synthetase Deficiency Disease; argininosuccinic acid synthetase deficiency disease, partial; argininosuccinic acid synthetase deficiency, partial
Parent terms: is a urea cycle disorder
Child terms with annotated genes: classic citrullinemia (1); Citrullinemia Type 2 (2)
Evidence codes: IEA electronic annotation; TAS traceable author statement

Associated genes (6):
- Arg1 (arginase, liver): marker via orthology, IEA based on ARG1 (Hsa)
- Ass1 (argininosuccinate synthetase 1): implicated, TAS PMID:20724589; TAS (Ass1<fold>) PMID:20724589; TAS (Ass1<tm1Bay>) PMID:8197477; 1 more | implicated via orthology, IEA based on ASS1 (Hsa); IEA based on ass1 (Dre)
- Slc25a12 (solute carrier family 25 (mitochondrial carrier, Aralar), member 12): implicated via orthology, IEA based on AGC1 (Sce)
- Slc25a13 (solute carrier family 25 (mitochondrial carrier, adenine nucleotide translocator), member 13): implicated via orthology, IEA based on AGC1 (Sce)
- Slc25a15 (solute carrier family 25 (mitochondrial carrier ornithine transporter), member 15): implicated via orthology, IEA based on SLC25A15 (Hsa)
- Slc25a18 (solute carrier family 25 (mitochondrial carrier), member 18): implicated via orthology, IEA based on AGC1 (Sce)

Shown not to apply (1):
- Slc25a13 : not implicated, TAS (Slc25a13<tm1Lct>) PMID:14701727
